SERPINB13 (Homo sapiens): relations recorded in MSigDB transcription factor motif sets

SERPINB13 has its expression controlled by FOXO4; NF1; TBP.